glycogenin glucosyltransferase activity
Xenopus laevis, Gene Ontology annotations

Catalysis of the reaction: UDP-glucose + glycogenin = UDP + glucosylglycogenin. This first reaction is a self glucosylation. Further UDP-glucose goups are added to the [1,4-alpha-D-glucosyl](n) group of glycogenin until a length of about 5-13 residues.

Identifier: GO:0008466
Synonyms: 1,4alpha-glucan-protein synthase (UDP-forming) activity; alpha-1,4-glucan-protein synthase (UDP-forming) activity
Parent terms: is a UDP-glucosyltransferase activity
Aspect: molecular function
Evidence codes: IEA electronic annotation

Genes annotated directly (3):
- gyg1.L (glycogenin 1 L homeolog): enables, IEA
- gyg1.S (glycogenin 1 S homeolog): enables, IEA
- gyg2.L (glycogenin 2 L homeolog): enables, IEA
